Intestinal Graft Versus Host Disease
Homo sapiens, Harmonizome dataset DisGeNET Gene-Disease Associations

Link: https://www.disgenet.org/browser/0/1/0/C1334228
Set type: disease
Association: gene-disease associations curated from genetic association studies
Measurement: genetic association by data aggregation from genome-wide association and other genetic association studies

Genes (12):
- BATF (basic leucine zipper ATF-like transcription factor)
- CRP (C-reactive protein)
- CSF2 (colony stimulating factor 2)
- CXCL10 (C-X-C motif chemokine ligand 10)
- IL22 (interleukin 22)
- IL23R (interleukin 23 receptor)
- KRT18 (keratin 18)
- LAMC2 (laminin subunit gamma 2)
- MYD88 (MYD88 innate immune signal transduction adaptor)
- NOD2 (nucleotide binding oligomerization domain containing 2)
- TNF (tumor necrosis factor)
- TNFRSF12A (TNF receptor superfamily member 12A)
